Organism: Homo sapiens
Source: Enrichr library Rare Diseases GeneRIF ARCHS4 Predictions
Set type: genes associated with a disease
Resource: https://www.ncbi.nlm.nih.gov/gene/about-generif

Genes (200):
ABCD1, ACP2, ACP5, ACSL1, ACSM5, ALDH2, ALDH4A1, AMPD3, APOC1, APOC4-APOC2, APOE, AQP9, ARAP1, ARHGAP31, ARHGEF10L, ARHGEF11, ARL8A, ASGR2, ATRN, BCL3, C1QA, C1QC, C1S, C2, C3,
C3AR1, C4A, C5AR1, CAPG, CCR1, CCR5, CCRL2, CD14, CD163, CD302, CD4, CD68, CD81, CEBPA, CEBPB, CEBPD, CFB, CHMP4B, CHST15, CMKLR1, CREG1, CSF1R, CTSA, CTSB, CTSD,
CTSH, CTSL, CTSS, CTSZ, CXCL16, CXCL3, CYBB, CYP27A1, DHX58, DRAM1, EHD1, EMILIN2, ENG, EPHX1, FAM20C, FCER1G, FCGRT, FLVCR2, FOLR2, FOSL2, FTH1, FTL, FURIN, G0S2, GAA,
GM2A, GNAI2, GNS, GPR84, GRINA, GRN, GSN, H6PD, HCK, HEXB, HNMT, HPX, ICAM1, IER3, IFI30, IFNGR2, IGF2R, IL13RA1, IRAK2, ITIH4, LACTB, LAMP1, LGMN, LHFPL2, LILRB2,
LILRB4, LILRB5, LITAF, LRP1, LRP10, MAN2B1, MAP2K3, MAPKAPK2, MAT1A, METRNL, MGAT1, MMP19, MMP9, MOB3C, MS4A4A, MS4A7, MSC, MVP, MYO9B, NAGLU, NCF2, NFKB2, NINJ1, NPC2, NPL,
NR1H3, NUCB1, OGFR, OGFRL1, ORM1, ORM2, OSCAR, PC, PFKFB3, PIK3R5, PILRA, PLAUR, PLD3, PLEKHM2, PLEKHO2, PLXND1, PPARD, PRKCD, PSAP, PXDC1, RAB20, RAB5C, RAB7B, RASSF4, RELB,
RNASE1, RNF19B, RXRA, SBNO2, SDF4, SELENOP, SERPINA1, SIGLEC1, SIGLEC9, SIRPA, SLC15A3, SLC2A6, SLC43A2, SLC66A2, SLC7A7, SLCO2B1, SOCS3, SOD2, SPHK1, SPI1, SPSB1, SQOR, SRC, STAB1, STK40,
STX11, TBC1D2B, TCIRG1, TFE3, TGOLN2, TICAM1, TLR2, TMBIM1, TMEM127, TMEM51, TNFAIP2, TNFRSF1A, TNFRSF1B, TNIP1, TNS3, TOM1, TPCN1, TPP1, TSPAN4, TYMP, TYROBP, UNC93B1, VSIG4, VTN, ZC3H12A

Gene list: Hereditary amyloidosis
